negative regulation of organ growth
Dictyostelium discoideum, Gene Ontology annotations

Any process that stops, prevents, or reduces the frequency, rate or extent of growth of an organ of an organism.

Identifier: GO:0046621
Parent terms: is a regulation of organ growth; is a negative regulation of developmental growth; is a negative regulation of multicellular organismal process
Regulates: negatively regulates organ growth
Aspect: biological process
Evidence codes: IBA biological aspect of ancestor; IEA electronic annotation

Genes annotated directly (2):
- DDB_G0268162 (hypothetical protein): involved in, IEA
- dwwA (WW domain-containing protein): involved in, IBA
